Organism: Xenopus tropicalis
Source: Gene Ontology annotations
Aspect: biological process
Evidence codes: IBA biological aspect of ancestor; IEA electronic annotation; IMP mutant phenotype

Genes annotated directly (2):
- dbx1 (developing brain homeobox 1): acts upstream of or within, IEA | involved in, IBA
- foxm1 (forkhead box M1): acts upstream of or within positive effect, IMP (part of neural tissue regeneration; occurs in tail) PMID:34427977

Further genes annotated to more specific terms (7):
draxin lmo4 LOC100486032 mnx1 ventx2 ventx2.2 zc4h2

GO term: cell differentiation in spinal cord
The process in which relatively unspecialized cells acquire specialized structural and/or functional features that characterize the cells of the spinal cord. Differentiation includes the processes involved in commitment of a cell to a specific fate.
Identifier: GO:0021515
Parent terms: is a cell differentiation; part of spinal cord development
Child terms with annotated genes: spinal cord motor neuron differentiation (6); commissural neuron differentiation in spinal cord (1)
